Gene set: positive regulation of protein phosphorylation (GO:0001934)
Species: Caenorhabditis elegans
Database: WormEnrichr library GO Biological Process GeneRIF
Set type: genes linked to the term through PubMed papers that mention both

Genes (12):
- lin-1 (ETS domain-containing protein)
- dkf-1 (Serine/threonine-protein kinase dkf-1)
- cdk-9 (putative cyclin-dependent kinase 9)
- mbk-2 (Dual specificity tyrosine-phosphorylation-regulated kinase mbk-2)
- jnk-1 (Stress-activated protein kinase jnk-1)
- daf-16 (Forkhead box protein O)
- cdk-1 (Cyclin-dependent kinase 1)
- egg-5 (Inactive protein-tyrosine phosphatase egg-5)
- egg-4 (Inactive protein-tyrosine phosphatase egg-4)
- lgl-1 (Lethal giant larvae homologue 2 domain-containing protein)
- age-1 (Phosphatidylinositol 3-kinase age-1)
- pph-6 (Serine/threonine-protein phosphatase 6 catalytic subunit)
